Leber hereditary optic neuropathy
Homo sapiens, Human Protein Atlas

Genes (13):
DNAJC30, MT-ATP6, MT-CO1, MT-CO3, MT-CYB, MT-ND1, MT-ND2, MT-ND4, MT-ND4L, MT-ND5, MT-ND6, NDUFS2, PRICKLE3
